Disease: amyotrophic lateral sclerosis type 26
Species: Danio rerio
Database: Alliance of Genome Resources disease annotations
Description: An amyotrophic lateral sclerosis that is characterized by adult onset of upper and low motor neuron disease causing bulbar dysfunction and limb weakness and that has material basis in heterozygous mutation in the TIA1 gene on chromosome 2p13.
Identifier: DOID:0081380
Synonyms: ALS26; amyotrophic lateral sclerosis 26; amyotrophic lateral sclerosis-26 with or without frontotemporal dementia
Parent terms: is a autosomal dominant disease; is a amyotrophic lateral sclerosis
Evidence codes: IEA electronic annotation

Associated genes (1):
- tia1 (TIA1 cytotoxic granule-associated RNA binding protein): implicated via orthology, IEA based on TIA1 (Hsa)
